# Mouse 81 Sst

Organism: Mus musculus
Source: Enrichr library Allen Brain Atlas 10x scRNA 2021
Set type: marker genes of a cell type
Resource: https://portal.brain-map.org/

Up-regulated or higher (63):
1110032F04Rik Adcyap1r1 Adgrl2 Aff2 Anks1 Arrb1 Bcl9 Ccdc174 Cdh4 Cgrrf1 Cntnap1 Cux1 Daam1 Far2 Fchsd2 Fjx1 Frmd3 Gab2 Galnt7 Gemin7 Gm13889 Gsdme Hdac4 Igfbp3 Jade1
Laptm4b Lrrc58 Lrrn2 Lurap1l Man2a2 Miga1 Mirg Mtfp1 Pde1c Pitpnm3 Pnrc1 Ppp1cc Prkar2b Prune2 Ptprr Pygo1 Rab30 Shisa7 Shtn1 Smim45 Snx8 Socs5 Spats2l Spsb4 Sptb
St8sia1 Stat2 Svbp Tcp11l1 Tlcd4 Tmem126a Tmtc4 Traf3 Traf3ip2os1 Ugdh Usp13 Usp40 Whrn

Down-regulated or lower (14):
- A830018L16Rik (RIKEN cDNA A830018L16 gene)
- Baiap2 (brain-specific angiogenesis inhibitor 1-associated protein 2)
- Cd47 (CD47 antigen (Rh-related antigen, integrin-associated signal transducer))
- Cdkl5 (cyclin dependent kinase like 5)
- Clstn2 (calsyntenin 2)
- Csmd3 (CUB and Sushi multiple domains 3)
- Dab1 (disabled 1)
- Gabra1 (gamma-aminobutyric acid type A receptor subunit alpha 1)
- Gpm6b (glycoprotein m6b)
- Kcnip4 (Kv channel interacting protein 4)
- Kcnj3 (potassium inwardly-rectifying channel, subfamily J, member 3)
- Nell2 (NEL-like 2)
- Pde4b (phosphodiesterase 4B, cAMP specific)
- Unc5c (unc-5 netrin receptor C)
